Organism: Homo sapiens
Source: Harmonizome dataset Roadmap Epigenomics Cell and Tissue DNA Methylation Profiles (part 2 of 2)
Set type: cell type or tissue
Association: gene-cell type or tissue associations by differential methylation of gene across cell types and tissues
Measurement: DNA methylation by bisulfite sequencing, MeDIP-seq, or MRE-seq

High dna methylation, continued:
GMFG, HS3ST6, SLC5A9, TMEM187, FAM53B, KMT5B, SMIM10, CSNK1G2, C1orf122, LOC642776, ZDHHC12, PRKAG2-AS1, SPEN, XDH, CASC3, CD47, C3P1, ARL6IP4, FJX1, IPO7, COP1, ZNF572, SNX6, ATOSA, LAIR2,
C3, SARS2, LOC100287036, BPI, B4GALT5, RPS6KA2-IT1, UBE2W, MRPL23-AS1, MIS18BP1, SORCS2, KDM3B, UTS2, CHMP1A, TMEM175, ZSCAN10, ABCB5, THRA, NKPD1, VTI1A, TAFA5, TRPM5, JARID2, FAM222A, SCUBE3, C5orf24,
STON1-GTF2A1L, CTSO, ALK, NACC1, CNOT3, UBA52, MIR4656, VIPR1, PGS1, KCNQ1DN, WASF1, NKX2-3, LAT, IWS1, RNF24, E2F7, LOC100134868, IFNL3, MRPL55, CSF1R, S100A11, CHCHD2, GPSM1, SAV1, PSMG3,
VLDLR, KLHDC8B, P4HB, MTHFD2, ZNF331, ELK1, CFAP410, TRIM38, ZNF33B, SYP, SEPTIN9, SEZ6L2, PRSS46P, TCF12, FLOT2, LOC90784

Low dna methylation (1511):
HLA-DQB2, RAB3GAP1, KDM1B, IQCJ-SCHIP1, MCF2L-AS1, CPN1, CDC42EP3, IL26, NAA80, SPOUT1, PPP6C, ZNF490, NTN5, MKNK1, MOB3C, LRRC14, AARD, ZNF337, SFRP1, UPF2, DDX11-AS1, CREB3L2, SLC35C1, ACADSB, ABL2,
NAXD, BUD13, ZSCAN12, LCN2, GLOD4, SMAD5, CNPY4, RPA3, TP53AIP1, LOC728637, TRIP6, MRPS27, FGF7P6, ZP3, COL11A1, WDR72, CALML3, LOC554249, LINC00029, FRMPD2, RALY, PADI4, NLRP4, FANCD2OS, SLIT2,
MRGPRX3, GPRC5B, ST8SIA5, MAST2, SGCG, ARSH, CIMAP1D, SPRING1, CGAS, SP1, OVCH1, FBXL13, CEP57, MPZ, AAMP, C1S, ADAT1, DTNA, F9, DBF4, TSC22D1, TGFB2, TGFBI, SIRT4, SSTR4,
TNIP1, KAAG1, ARMC1, TAOK3, BGLAP, KCNJ5, LRRC55, DCDC2, GJB3, PTAFR, LOC255654, TNFSF14, VPS11, QPCTL, BICC1, DDT, HYAL3, CNTNAP5, RTN2, ATXN7L3, LNX2, H1-10-AS1, BABAM2, MIR3134, TNRC6B,
CDH3, NEXN, MAPRE1, ZCCHC4, ST14, CSRP1, CAMKV, TSSK3, PRKAG3, LOC400684, RPS15AP10, TFPI, ISOC2, CKM, TVP23B, KAT14, H2BW4P, RABEPK, FTHL18P, FAP, ZNF257, RASAL2, CLDN20, PGLYRP4, TARM1,
PNPLA8, RPL7L1, OVCH1-AS1, C11orf21, KLHDC7A, GNRHR2, GRAMD1B, SELENOV, PGM5-AS1, ROR2, PGM5, PER1, ALKBH4, RD3, THAP12, PABPN1, ATG4D, CCSER2, LIMK2, IGLL3P, TMEM245, C1QBP, LOC100128682, RHBDD3, LOC728743,
SH2D4B, ANGPTL7, SCHIP1, METTL27, HECW1, UBAP1L, PAPOLG, UBR7, ARHGAP20, CAMSAP3, MAPRE3, TBC1D2, SH2D2A, ALDH3B2, LINC00607, PGAM4, ZHX3, FHOD1, NXNL2, H1-8, WFDC5, SMOC2, IMPDH1, ZNF385D, AKNA,
FCER2, FHDC1, ANGPTL6, KCNE3, CLEC2L, GABRA3, TYRO3, MMP25, CD63, CFAP144, TRAF3IP2, TRAF3IP2-AS1, DLGAP3, ZNF764, MBOAT1, CNGB1, LOC100289673, ARFGEF3, TFB1M, LCT, WDR27, GALP, SNAP29, PTPRK, GDNF,
PRPF8, ASTL, UCN3, CTCFL, GABRB2, FUZ, FSTL5, PTH1R, EARS2, BCL2L12, ZNF812P, GJC1, MAGEL2, PILRB, FTX, RPS19, PIR, PIR-FIGF, ELK3, GRIN2B, MARS1, CREG1, AQP4-AS1, CHST9, NOXO1,
NUAK2, MAP4, KDM6A, PTGES3L, PTGES3L-AARSD1, AEBP1, ACBD5, TMEM139, ZFAT, SRPX2, SUSD1, TRIM24, SACS, KLHL32, LINC00479, SMIM21, C1orf87, ABRAXAS1, CLDN10, KCNMA1, CARMIL3, PAQR8, PTPRF, ZC3H4, LINC00879,
KLF4, PAK6-AS1, PIMREG, DOCK9, FZD2, MIR4695, RAB4B, HSPA12B, C7orf57, RIPOR2, TMED3, ADAMTS16, TEKTIP1, PNPLA7, MIR1224, FTMT, POU5F2, GPR20, NPHP1, HSPE1-MOB4, PRPF40B, MIR1909, NPAS3, CORIN, MOB4,
FOXD4L1, DGUOK, ABRA, THOC1, PCDH1, CYP26B1, EFTUD2, CDIP1, KDM4A-AS1, LRP8, DNMT3L, HSD17B2, ADAMTSL3, TMEM40, TUBB6, LGR5, GALNTL5, CALR3, EIF2S2, KCNG3, GJB5, KCNAB2, UNC5CL, ADAMTS4, TMEM44,
ABHD14B, ADAMTS18, CSNK1A1L, MMP15, FICD, ASRGL1, HIBCH, B4GALT4, LSM14B, RAB40C, SLC18A3, SLC26A10P, HOXA6, TOMM40L, SRSF5, SNTG2, DOCK4, MIR372, ARL15, HCRTR2, NFRKB, SRGAP1, ADAMTS8, GOLGA2, RPL13A,
CLPB, ATP6V0D1, GSDME, SLC18A1, OVOL2, ALDH5A1, TRAPPC14, TMEM43, MAPK10, BFSP1, L1TD1, MEG8, DEF6, LOC100506122, MICAL3, NPNT, SCN1A, ZPLD1, WHAMMP2, RPUSD1, MIR200A, HCG17, HLA-L, ZNF517, SLC52A1,
SLC32A1, SNHG16, NDST1, QRICH2, LOC100128714, DNAAF1, USP39, MEGF9, IGSF9, VPS37A, TMED4, BKGD, GRIA4, LINC00208, FNIP2, DIRAS1, WDR53, TP53I13, ZNF83, BRAT1, DDX12P, MYT1L, ZNF141, LIN28B, EML4,
SCRIB, PLSCR3, TTLL2, NODAL, SLC30A9, GPR137, UAP1, PODN, TRPM2, LOC728730, TOMM7, BTNL8, GRWD1, HIRIP3, FAM107A, RIMS1, SAP25, LOC100133286, NRBP1, PNPT1, APBA1, GRM1, CRACD, PRSS23, KCP,
ADAM22, EFCAB12, TJAP1, LINC00574, OCSTAMP, BCAR3, CTSA, TTC31, ZMYND19, MAMSTR, TFF2, H1-10, SLC26A8, CACFD1, TFEB, MTMR6, PRKCG, IRF3, CMYA5, CRABP2, WTIP, SYCE1, TFPT, COMMD9, ZNF354B,
VWCE, ARSB, COPG1, ZNF286A, TUSC3, TSFM, CDC37, TMEM86B, FLII, RAB30, MLLT6, LOC389332, NR5A2, BLK, DLX4, PSG6, ZDHHC22, GUSBP11, HRH3, EPHA1-AS1, LRRC41, LRRC1, LOC100507424, PRXL2A, BEND2,
TMEM147, MAGEB3, LOC100505549, MCHR1, ITIH3, TGM4, DOK1, CYP27C1, UBE2DNL, TCEAL6, BRD10, ATP8B1, MTOR, WNT7A, ESR1, RNU6-66P, EGFLAM, SNAP47, REXO4, C12orf76, STON2, MEIOC, ATP9B, FOXRED1, SHISA2,
MSANTD3, DOK2, CAPN2, ESR2, SEPTIN1, NSL1, ICAM5, RGL4, COL22A1, TSSK2, SERPINB13, LCN12, TTC39A, WWTR1, PGPEP1L, NPFFR2, MYO7B, COL15A1, F11R, CENPBD1P, TNN, EMSY, ZGPAT, UPB1, L1CAM,
EGFR-AS1, KLHL27, FAM184B, PKM, USP46, ASH1L, GPR137B, PRSS3, INAVA, COL4A1, PDE4C, TMEM108, TATDN2, PLEKHG4, LASP1, DUSP16, ARID5A, IRAK2, SLC25A13, EPHA5, GNA11, MRPS23, DLG4, UBE2E3, TOB2P1,
DYNC2I1, ADGRG7, HHIPL2, KLK10, CETP, KIF7, LINC00467, AMPD3, LINC00299, DAPK1, OR8S1, CDH20, GRID1-AS1, ZNF785, OAS2, LOC389705, RSPO1, VWA5B1, TTC28-AS1, ADAM15, DCLK2, SLC45A4, MIR4726, ATG9A, RABEP1,
HADH, DLG2, GUSBP1, LRRC14B, ZNF850, PPP2R5A, SLC16A4, RTN4RL2, LDB3, INSM2, LOC401463, RRM1, ADGRE3, PAICS, ZDHHC20, FAM41C, BLVRB, ACSL6, MYRIP, SNORC, HK2, TGFB1I1, TGFB1, POLE, KIAA1549L,
FERMT1, TMUB1, NHS, GLMP, TFCP2, DCHS1, ADIRF, PCYOX1, RBBP4, TULP1, PLCE1, CLDN5, ZNF71, FNBP1, RBPJ, TSPAN8, PPARGC1B, RBCK1, CCNK, ZNF821, C1QTNF2, ZNF282, AFG2A, ANAPC7, KRTCAP3,
SLC6A12, LRRC24, DLL4, MRPL42, MYOD1, C18orf63, PRR25, CEP78, TOR3A, RIPOR1, EPHX2, ATP7A, ADAMTS1, SLC4A9, FEZF1, RARRES1, SLC9D1, RPL3, OTOP1, C1orf94, MRTFA, DET1, EPB41, ZSCAN5A, NKIRAS2,
PFN3, SPATC1L, NFATC2IP, ANKRD26P1, ACP1, PCDHB1, ICAM3, MIR548I4, PIGG, RASAL3, LOC650226, TMTC1, FCAR, GFI1B, VAT1L, EIF1B-AS1, CDAN1, ZZZ3, C5orf58, ZNF124, C19orf33, C1QB, PPP1R16A, WDR37, ENTREP1,
FIZ1, KMT5A, MAFA, CNDP1, WNT6, FAM167A-AS1, PRPF6, PLA2G4D, ZNF408, ANKRD33, FREM2, YBX3P1, LRSAM1, MZT1, GRM8, CABP7, ABHD14A, COXFA4L2, MIR551A, NKX2-2, PHLDA3, AURKC, SOWAHA, RPL37, CAPN14,
FAM135B, HS3ST2, SEPHS1, BCL2L2-PABPN1, BPTF, RAB6B, GABRG3, GSDMD, MIR139, RTL1, TENM4, MED1, TOMM40, LOC730101, CFAP54, LGALS1, FAM110A, AP1M2, SIDT2, ANKLE1, GRIPAP1, TUBB4A, RIF1, ACOT1, MLH1,
BCORL1, ARHGAP39, HAPLN3, ARID1B, UBA1, BOD1, HAP1, CDX4, DIO3OS, SAMD12, SAMD12-AS1, FOXJ1, GPRIN2, ANKRD33B, GPS1, JAK2, MAP3K11, AURKA, FST, PFDN1, B3GALT5, EGFR, CYSTM1, FAIM2, MAP3K6,
KCNC4, LOC100128076, PCDH17, SLC13A5, CD8B, PLAG1, RPP25L, TYW2, MAP3K7CL, GRHL1, NALCN, HTR1E, PRC1, DHX40, MDGA2, STEAP4, SYT17, IRF8, CNMD, PLEKHH3, NAGA, HDAC9, DNAJB5, LENG9, HIGD2B,
HBEGF, NTAN1, REEP2, LRRTM4, GJB6, ARF5, TBCC, IFI30, KCNA3, KPNA6, NCF4, CHCHD10, GLUD1P3, CHRNB3, MMAB, HTR3B, PATZ1, FEZF2, FUT2BP, POU5F1B, RORC, FAM161B, BOC, CADPS, ACOX2,
SPMIP7, CFAP90, TMEM176A, MTAP, RNF152, POU4F3, TBXAS1, PRC1-AS1, SEC61A2, ZBTB17, PRSS55, KNG1, MIR548AI, NBPF9, PAH, PTPRR, MECP2, NOTCH4, OXLD1, CTDSPL2, CELF6, CRYZ, SLC41A3, TTN-AS1, TTN,
PDCD1, NLRC3, DNAAF8, PCSK6, STX2, URB1-DT, PATJ, SCN2B, SLC25A29, AFG1L, DACT1, TMEM145, PSD3, TMEM150B, PHKA1, ZNF347, C19orf48P, SHC1, SNAPC4, SACS-AS1, HNRNPH1, LDLRAD3, ODAD1, INHBA-AS1, INHBA,
CBLN4, CALM3, LTBP4, DENND10P1, MFN1, LINC00473, CHTF18, NDUFA8, LARGE2, PPP1R14C, ZIM2, CNTNAP3, PCARE, PRPH, IQCN, NME4, SLC66A1LP, MTARC1, FLJ22184, MEX3B, ANO8, IVD, ATXN2, FGF8, FAM81A,
TNFSF12-TNFSF13, ADA, HK1, MACROH2A1, ITGB3, HOXA5, SPOCK2, B3GALT4, TSSK1B, HBM, CD226, LINC00899, USP5, SDHAF3, ASAP1, SPATA18, STYX, NFKB2, ZNF565, DOCK2, TAFA3, TMEM277P, LINC00242, PDSS1, ZNF79,
SPATA6L, LAMB2, FADS2, HOXB-AS3, DIRAS2, MACF1, LRRC8E, WDSUB1, MNMIP1, ARC, BCL2L11, UBR4, FGF23, KCNA2, STX8, SRF, ZNF564, CBLN1, IRS4, TSTD2, FLNC, EDEM2, ESYT3, SNX17, ZNF398,
MTCL3, MOXD1, EGFL8, POU2F3, EGR4, RAB2A, MRPL16, LY86, CNGA3, SPAG11B, ANKRD18A, ESPNL, ARB2A, NKAIN2, OTOGL, ANKRD55, FAM151B, JAML, THAP3, ATAD5, PDCD11, WSCD1, MIR548N, SYT11, TNFSF12,
DCLK3, CUL9, EMC9, INMT-MINDY4, DGCR6, SAP30BP, TEX14, FUT4, ZXDB, TRH, LOC100240735, PLCL2, DNAH6, SLC16A12, CYB561A3, UNC13C, ADAMTS12, XRCC6P5, ESF1, PSAT1, PLPP6, HOXB6, PIK3R6, ERGIC1, CXXC1,
LOC654841, PNOC, PYGM, NTN4, PEG3, NPM1, LOC649133, HPS4, C8orf58, NIPSNAP1, VANGL2, BMPR1A, MXRA5, TMEM117, MINDY4, C1QA, TEX10, TRIM60, MSRB2, ABLIM3, RARB, DIAPH1, FOXO1, MFSD12, PRECSIT,
ATP6V1G1, MANEAL, SOX9, COL6A3, EVA1B, CSGALNACT2, MAGEA1, NCOA7, LOC253573, AK9, ZNF638, MCM5, HSF2, SLC35F3, NRON, CLSTN1, MAP7D1, LY6G5C, PITX3, TBC1D3H, CHRNA9, FNDC4, THBS2, CHRDL1, ZNF205-AS1,
RALB, BACH2, EFHC2, OTX1, ARFGAP3, SNX10, ESX1, DOC2GP, PTPRN, CCDC116, HOXA4, MPDU1, TEX101, NUPR1, IKZF1, B3GNT9, APOL3, CCDC33, SFN, ZC3H6, MUC5AC, MGAT2, PGLYRP2, LRIG1, TSHR,
PPAN, SLC7A11-AS1, MIR1914, ATG13, PFKP, FNDC3A, KLF12, CATSPER2, TMEM121B, CARTPT, SRRM2-AS1, BAIAP2L2, TRIM73, GMIP, FCN1, KLK8, EFHD1, ZNF362, NSUN2, NOTO, METTL16, SLC1A6, PLA2G4E, KLK9, ART1,
RAB4B-EGLN2, IQCH, GADD45B, H1-7, ZNF91, RAD54L2, PRPF31, STK31, ECEL1, MYT1, PROSER1, SNX32, ZNF875, TGFBR3, ELF1, MDGA1, KRT15, DROSHA, CATSPER2P1, CRB1, PHKA2-AS1, CRYBA2, VSIG8, CCDC30, DND1,
EIF4EBP3, FHL1, GABRR2, TMEM135, GCAT, LOXL3, MYOM1, ZNF273, LINC00301, UNC45A, PAAF1, KHDRBS2, PPP2R2D, SAMD4B, SMYD4, GALNT11, BUD23, GPC5, VPS13B, ADAMTSL1, LINC00927, ACP5, XK, PPT2-EGFL8, WARS1,
CLPP, ELK2AP, UNC13A, LOC256880, TPRG1, ANKRD63, LOXL1-AS1, PODXL, SEPTIN7P9, DGKQ, ABTB1, CDK14, AQP7, SOCS3, ASB16-AS1, UFSP1, DDX56, ATG7, CUL7, NOLC1, KCNC3, PRR14, PF4, KAZN, C1QTNF7,
IL17RB, FLJ12825, ZNF334, SLC2A4RG, DMPK, MYADM, RMST, MOV10L1, HNF4A, ATP8B5P, HHAT, SLCO3A1, PIBF1, RNF44, PTPN14, RTKN, PAX1, RPL28, LIMK1, MPND, PGAM1P5, LOC100505666, LCP2, HOXC13, CAMK2D,
GPRIN3, KIF13B, FSD1L, PLEKHD1, CYB5D1, E2F1, ACTN1-DT, RAB25, TRIML2, IFT27, STAM2, NUMB, ZNF619, C1orf35, GID8, NPEPPS, ZAR1L, COL14A1, ZNF439, SP9, ZNF732, ZIC1, MRPL41, TAS1R1, NRP2,
SLC25A26, MCTS1, DRC10, MSX2P1, ZNF808, CHEK2, DCC, TMPRSS2, MST1, FCRL5, MSR1, FHL2, CCDC178, GREM1, ZNF746, PBXIP1, CDYL, SOX15, SREBF2, AGAP2-AS1, MATCAP1, PRR23E, SCRT1, SLC9A2, LINC00674,
HSPA7, XPA, MAP10, ROBO2, RAB3B, ADAM30, KSR2, RP1, HEXD, FLCN, SALL1, SNORD88A, TEX30, BAZ2A, RELB, ECM1, EPS8L1, PRLR, ASCC1, LOC653160, VIL1, C20orf203, GAPVD1, ATP7B, ACO2,
EPHX3, RPS7, GAN, SLC1A7, PTCH2, CDCA7L, MIR548O2, TINAGL1, PPP1R36, DUOX1, RING1, TMEM47, SCNN1A, EIF2AK3, ZFP14, SOWAHB, FEZF1-AS1, DIP2C, TUBGCP3, SSUH2, WFIKKN2, GPRC5C, ST18, RAPGEF4, UBE2F,
TEX56P, ZNF528, ATG16L2, GOLGA6B, PANK2, GRHL2, VIPR2, CMTM6, ADAMTSL5, ZGLP1, ELMO1, B4GALT7, KANSL1, TYW1, ETV4, COL4A4, MVB12B, HSD11B1L, MYEOV, RGPD4, EMX1, GNAO1, ACOT7, APOB, PPIG,
OTOG, TMEM116, SCP2, LOC645166, SLC27A1, PGAM2, LOC401242, SRD5A2, EEF1DP3, DDHD1, ALDH1L1-AS2, NFAM1, MEF2C, MIR429, ZNF75D, KCNG1, FRMD1, YWHAQ, KIAA1958, GCC2, SPIB, FCHO2, IGFBP5, ARPP21, TEX41,
INPP5F, PLK1, RAP1GDS1, SPMIP5, VILL, CPSF4, ZNF703, NAV3, BTN2A2, CDK5, SNX19, FANCD2, DYNC1I2, EHD3, GLB1L2, IRS2, ANKHD1-EIF4EBP3, HHIP, CALU, ZNF775, SELENOW, NPFFR1, ITGB2-AS1, CKMT2, LMCD1,
MARVELD3, EPG5, KCNQ5, NEK4, TAF6, SCAPER, C8orf33, MYO1F, ARMC10, RRP1, ADGRL3, LINC00654, KCNV1, DMRTA2, EXOC3L2, SMURF1, PKNOX1, VMP1, ATXN7L2, ARHGEF18, CAMK2A, ADPRHL1, PAQR9, NT5DC2, TMEM255B,
ASAP3, SPATA13, NFATC4, ESPL1, KDELR3, TESMIN, RNF212, FNIP1, NPR1, MAML3, RUNX1T1, GZMM, TNC, PTGDR2, KLHL3, NDUFAF3, TCHH, SEZ6L, TMX3, PPP1R18, GPBP1L1, DOCK7, ZBTB48, ZNF701, CAPS2,
RAB40A, CDHR3, PAOX, CD72, COL4A2, LOC100506082, PURG, TCEA3, TERT, ECSIT, DUSP26, PRKCSH, ADCY2, GABRB3, SPMAP2L, OBI1-AS1, ZNF765, KIAA1755, MIR9-3, NUP205, LARP4B, JTB, C11orf65, CHPF, FLJ16171,
B3GALT5-AS1, CEP72, SIM1, FOXG1, PHACTR1, LOC647323, BCKDHB, STARD8, KRAS, RBM12B, TP53I3, DYRK1A, ABCG2, CRABP1, B4GALNT2, ORC5, PGPEP1, KCNQ1OT1, GALNT17, SLC35B4, EML1, DMXL2, SEC16A, MED15, TMEM184A,
PTMS, ZNF70, KDM4D, EPRS1, PPP1R9B, CYP1A2, DOCK8, TUBG2, POP1, ACTR3C, RPP14, EZR-AS1, SLC61A1, TTYH2, PVT1, MPST, LAMB1, ZBED5-AS1, BRICD5, ZNF846, FIGLA, FAXC, LOC100128239, MLEC, ADAMTS19,
CNTNAP2, LOC100287015, DCAF4, IFITM10, PAK6, LOC100499484, CDK5R2, BEND5, LHX2, SLC34A2, ZNF114, RAB28, SON, TMA16, RRN3, SULT2B1, KPTN, FOXH1, RAP1B, LOC284837, GYPC, FAM99A, ZNF707, PPP1R12C, FOXRED2,
BLVRA, SUMO3, PCBP3, NAGPA-AS1, DICER1, SYPL1, SMPX, SLC6A3, ZNF143, PAX9, NMRAL1, PPP1R13B-DT, CHTOP, EDNRA, ANKMY2, KISS1R, RASA2, GPR153, SYT5, SFRP2, HPN-AS1, CNTN5, SLFNL1, SLFNL1-AS1, CMTM4,
PEX11A, CHMP2A, ANKRD37, DERL1, TRIM26, MYBPHL, CLDN1, SERGEF, CCNJL, MAD2L1BP, SF1

Gene set: ES-I3 Cells
